Organism: Homo sapiens
Source: DisGeNET, all sources
Class: Laboratory Procedure

Score 0.1 to 0.3 (62):
AHCY, ASIP, EPB41L1, ERCC3, F5, GCKR, GGT7, GSS, EIF6, MYO7B, PROC, SPAG4, GDF5, EIF2S2, CPNE1, BAZ1B, NFS1, CBFA2T2, RBM39, DNAJC6, RBM12, PROCR, MAP3K2, MMP24, CEP250,
GPN1, DLGAP4, RALY, SLC4A1AP, NCOA6, AAR2, TRPC4AP, PHF20, SCAND1, ERGIC3, UQCC1, IWS1, EDEM2, ACSS2, NDRG3, MYH7B, TP53INP2, FER1L4, ITCH, SPATA31H1, ZNF512, CHMP4B, PIGU, SACK1C, MTCL2,
RPL36P4, ROMO1, C20orf173, CNBD2, MDGA2, CYP27C1, GDF5-AS1, LINC01460, MAP3K2-DT, MMP24OS, RALY-AS1, ZNF341-AS1

Disease: Protein C antigen measurement
UMLS: C1168438
